# polycystic kidney disease 3

Organism: Homo sapiens
Source: Rat Genome Database disease ontology annotations
Evidence codes: IAGP association of genotype and phenotype

A autosomal dominant polycystic kidney disease that has material basis in autosomal dominant inheritance of mutation in the GANAB gene on chromosome 11q12.3.

Genes annotated directly (3):
- PKD1 (polycystin 1, transient receptor potential channel interacting): IAGP from ClinVar PMID:17582161; IAGP from ClinVar PMID:25741868
- GANAB (glucosidase II alpha subunit): IAGP from ClinVar; IAGP from OMIM; IAGP from ClinVar PMID:25741868; 2 more
- PKHD1 (PKHD1 ciliary IPT domain containing fibrocystin/polyductin): IAGP from ClinVar PMID:11898128; IAGP from ClinVar PMID:11919560; IAGP from ClinVar PMID:12506140; 16 more

Identifier: DOID:0110860
Synonyms: adult polycystic kidney disease, type 3; adult polycystic kidney disease, type III; APKD3; PKD3; polycystic kidney disease 3 with or without polycystic liver disease
Parent terms: is a autosomal dominant polycystic kidney disease
